Organism: Xenopus laevis
Source: Alliance of Genome Resources disease annotations
Evidence codes: IEA electronic annotation

Associated genes (1):
- naa20.S (N(alpha)-acetyltransferase 20, NatB catalytic subunit S homeolog): implicated via orthology, IEA based on NAA20 (Hsa)

Disease: autosomal recessive intellectual developmental disorder 73
An autosomal recessive intellectual developmental disorder that is characterized by global developmental delay with hypotonia and mildly delayed walking, impaired intellectual development with poor or absent speech, and mildly dysmorphic features and that has material basis in homozygous mutation in the NAA20 gene on chromosome 20p11.
Identifier: DOID:0081233
Synonyms: MRT73
Parent terms: is a autosomal recessive intellectual developmental disorder; is a Muscle Hypotonia
